Structure: SMDDR
Species: Caenorhabditis elegans
Database: Alliance of Genome Resources curated wild-type expression
Description: Ring motor neuron/interneuron, has a posteriorly direct ed process that runs sublaterally
Identifier: WBbt:0004971
Parent terms: is a SMD; is a head neuron; is a embryonic cell; part of ventral ganglion (ant)

Genes expressed here (88):
- ngn-1 (Helix-loop-helix protein ngn-1): (embryo Ce, in situ reporter) PMID:34854469
- msi-1 (RNA-binding protein Musashi homolog 1): (Nematoda Life Stage, in situ reporter) PMID:24630719
- ceh-88 (Homeobox domain-containing protein): (L4 larva Ce, in situ reporter) PMID:32814896
- zfh-2 (Zinc Finger and Homeobox;Zinc finger homeobox protein 4;Zinc finger protein): (L4 larva Ce, expression assay) PMID:32814896
- srx-3 (7TM GPCR serpentine receptor class x (Srx) domain-containing protein): (Nematoda Life Stage, in situ reporter) PMID:29293491
- vab-8 (Kinesin-like protein vab-8): (Nematoda Life Stage, immunohistochemistry) PMID:9581759
- unc-42 (Homeobox protein unc-42): (L4 larva Ce, expression assay) PMID:32814896; (Nematoda Life Stage, in situ reporter) PMID:26705699; 2 more
- odr-2 (Homolog of Odr-2 (Two);Protein quiver;Protein sleepless): (Nematoda Life Stage, in situ reporter) PMID:11139503
- ser-2 (G-protein coupled receptors family 1 profile domain-containing protein;Tyramine receptor Ser-2): (Nematoda Life Stage, in situ reporter) PMID:33378642
- ceh-38 (Homeobox protein ceh-38;One cut domain family member): (L4 larva Ce, in situ reporter) PMID:32814896
- lgc-58 (Ligand-Gated ion Channel): (Nematoda Life Stage, in situ reporter)
- ceh-58 (Homeobox domain-containing protein): (L4 larva Ce, expression assay) PMID:32814896
- sax-3 (Protein sax-3): (Nematoda Life Stage, in situ reporter) PMID:9458046; (Nematoda Life Stage, in situ reporter) PMID:33378642
- lgc-57 (Glycine receptor subunit beta-type 4): (Nematoda Life Stage, in situ reporter) PMID:33378642
- ace-3 (Carboxylic ester hydrolase): (Nematoda Life Stage, in situ reporter) PMID:26705699
- unc-47 (Vesicular GABA transporter): (Nematoda Life Stage, in situ reporter) PMID:27740909
- flp-12 (FMRF-Like Peptide): (Nematoda Life Stage, in situ reporter) PMID:33378642
- exc-7 (RRM domain-containing protein): (newly molted young adult hermaphrodite Ce, expression assay) PMID:32550450
- gpa-11 (Guanine nucleotide-binding protein alpha-11 subunit): (Nematoda Life Stage, in situ reporter) PMID:33378642
- lad-2 (Ig-like domain-containing protein;Neuroglian): (Nematoda Life Stage, in situ reporter) PMID:33378642
- unc-8 (Degenerin unc-8): (Nematoda Life Stage, in situ reporter) PMID:33378642
- knl-1 (Outer kinetochore KNL1 complex subunit knl-1): (Nematoda Life Stage, expression assay) PMID:38656792
- ckr-1 (G-protein coupled receptors family 1 profile domain-containing protein): (Nematoda Life Stage, in situ reporter) PMID:35139370; (Nematoda Life Stage, in situ reporter) PMID:34766905
- lgc-38 (Gamma-aminobutyric acid receptor subunit beta): (Nematoda Life Stage, in situ reporter) PMID:27740909
- glr-4 (GLutamate Receptor family (AMPA)): (Nematoda Life Stage, in situ reporter) PMID:33378642; (Nematoda Life Stage, in situ reporter) PMID:11222641
- ntr-2 (Nematocin receptor 2): (Nematoda Life Stage, in situ reporter) PMID:23112335
- ceh-30 (Homeobox protein ceh-30): (L4 larva Ce, in situ reporter) PMID:32814896
- egl-4 (cGMP-dependent protein kinase;cGMP-dependent protein kinase egl-4): (Nematoda Life Stage, in situ reporter) PMID:12495624; (Nematoda Life Stage, in situ reporter) PMID:12571101
- srv-32 (G-protein coupled receptors family 1 profile domain-containing protein): (Nematoda Life Stage, in situ reporter) PMID:33378642
- unc-17 (Vesicular acetylcholine transporter unc-17): (Nematoda Life Stage, in situ reporter) PMID:26705699
- lim-4 (LIM/homeobox protein lim-4): (L4 larva Ce, in situ reporter) PMID:32814896
- ceh-82 (Homeobox domain-containing protein): (L4 larva Ce, in situ reporter) PMID:32814896
- hlh-16 (BHLH domain-containing protein): (Nematoda Life Stage, in situ reporter) PMID:21737278
- ace-4 (Carboxylic ester hydrolase): (Nematoda Life Stage, in situ reporter) PMID:26705699
- flp-22 (SPSAKWMRF-amide 3): (Nematoda Life Stage, in situ reporter) PMID:15236235
- mab-3 (Protein male abnormal 3): (L4 larva Ce, expression assay) PMID:30599092; (adult Ce, expression assay) PMID:30599092
- unc-103 (Cyclic nucleotide-binding domain-containing protein;Potassium voltage-gated channel unc-103): (Nematoda Life Stage, in situ reporter) PMID:12684455
- glr-5 (GLutamate Receptor family (AMPA)): (Nematoda Life Stage, in situ reporter) PMID:11222641
- acr-5 (Acetylcholine receptor subunit alpha-type acr-5): (Nematoda Life Stage, in situ reporter) PMID:33378642
- ceh-89 (Homeodomain-only protein): (L4 larva Ce, expression assay) PMID:32814896
- grk-2 (G protein-coupled receptor kinase 2): (Nematoda Life Stage, in situ reporter) PMID:28968387
- ceh-100 (Homeobox domain-containing protein): (L4 larva Ce, expression assay) PMID:32814896
- lgc-52 (Ligand-gated ion channel 50): (Nematoda Life Stage, in situ reporter) PMID:34388373
- goa-1 (Guanine nucleotide-binding protein G(o) subunit alpha): (Nematoda Life Stage, in situ reporter) PMID:7886454
- cho-1 (High-affinity choline transporter 1): (Nematoda Life Stage, in situ reporter) PMID:26705699; (Nematoda Life Stage, in situ reporter) PMID:33378642
- glc-3 (Ig-like domain-containing protein): (Nematoda Life Stage, in situ reporter) PMID:33378642
- pxf-1 (Rap guanine nucleotide exchange factor;Rap guanine nucleotide exchange factor 2): (Nematoda Life Stage, in situ reporter) PMID:15525675
- zag-1 (Zinc finger E-box-binding homeobox protein zag-1): (L4 larva Ce, in situ reporter) PMID:32814896; (Nematoda Life Stage, in situ reporter) PMID:30291162
- spat-3 (E3 ubiquitin-protein ligase RING2 homolog spat-3): (Nematoda Life Stage, in situ reporter) PMID:35604893
- C15C8.4 (Alpha-2-macroglobulin RAP C-terminal domain-containing protein): (Nematoda Life Stage, in situ reporter) PMID:33378642
- pdf-1 (Pigment dispersing factor homolog pdf-1): (Nematoda Life Stage, in situ reporter) PMID:33378642
- dop-6 (G-protein coupled receptors family 1 profile domain-containing protein): (Nematoda Life Stage, in situ reporter) PMID:33378642
- acr-15 (Acetylcholine receptor subunit alpha-type acr-15): (Nematoda Life Stage, in situ reporter) PMID:17081982
- flp-13 (SPSAVPLIRF-amide): (Nematoda Life Stage, in situ reporter) PMID:33378642
- ceh-39 (Homeobox protein ceh-39): (L4 larva Ce, in situ reporter) PMID:32814896
- hecw-1 (E3 ubiquitin-protein ligase hecw-1): (Nematoda Life Stage, in situ reporter) PMID:24098140
- glr-1 (Glutamate receptor 1): (Nematoda Life Stage, expression assay) PMID:7477294; (Nematoda Life Stage, in situ reporter) PMID:19477154; 3 more
- lgc-37 (Ligand-Gated ion Channel): (Nematoda Life Stage, in situ reporter) PMID:27740909
- ceh-21 (Homeobox protein ceh-21): (L4 larva Ce, in situ reporter) PMID:32814896
- ceh-24 (Homeobox protein ceh-24): (Nematoda Life Stage, in situ reporter) PMID:33378642; (Nematoda Life Stage, in situ reporter) PMID:9425137
- trp-1 (Transient receptor ion channel domain-containing protein;Transient-receptor-potential-like protein): (Nematoda Life Stage, in situ reporter) PMID:11493519; (Nematoda Life Stage, in situ reporter) PMID:29883446
- rig-1 (neuRonal IGCAM): (Nematoda Life Stage, in situ reporter) PMID:19341471
- srab-20 (Serpentine Receptor, class AB (Class A-like)): (Nematoda Life Stage, in situ reporter) PMID:33378642
- acc-1 (Acetylcholine-gated chloride channel subunit acc-1;Ligand-gated ion channel 50): (Nematoda Life Stage, in situ reporter) PMID:26705699
- ndc-80 (Kinetochore protein ndc-80): (Nematoda Life Stage, expression assay) PMID:38656792
- ceh-32 (Homeobox protein ceh-32): (L4 larva Ce, expression assay) PMID:32814896
- ocr-2 (Ion transport domain-containing protein): (Nematoda Life Stage, in situ reporter) PMID:33378642
- lgc-51 (Ligand-Gated ion Channel): (Nematoda Life Stage, in situ reporter) PMID:34388373
- unc-7 (Innexin;Innexin unc-7): (Nematoda Life Stage, in situ reporter) PMID:19621339
- ttx-3 (LIM/homeobox protein ttx-3): (Nematoda Life Stage, in situ reporter) PMID:19386265
- ceh-48 (One cut domain family member): (L4 larva Ce, in situ reporter) PMID:32814896
- ceh-74 (Homeobox domain-containing protein): (L4 larva Ce, in situ reporter) PMID:32814896
- trp-2 (Transient receptor ion channel domain-containing protein): (Nematoda Life Stage, in situ reporter) PMID:29883446
- ctbp-1 (C-terminal-binding protein 1): (Nematoda Life Stage, in situ reporter) PMID:26480814
- ceh-44 (Homeobox protein cut-like ceh-44): (L4 larva Ce, expression assay) PMID:32814896
- unc-9 (Innexin;Innexin unc-9): (Nematoda Life Stage, in situ reporter) PMID:19621339
- gab-1 (Gamma-aminobutyric acid receptor subunit beta): (Nematoda Life Stage, in situ reporter) PMID:27740909
- ast-1 (Transcription factor ast-1): (Nematoda Life Stage, in situ reporter) PMID:16584723
- mig-32 (Polycomb group RING finger protein 3 homolog mig-32): (Nematoda Life Stage, in situ reporter) PMID:35604893
- add-1 (Adducin-related protein 1;Class II aldolase/adducin N-terminal domain-containing protein): (Nematoda Life Stage, in situ reporter) PMID:22307086
- acr-16 (Acetylcholine receptor subunit alpha-type acr-16): (Nematoda Life Stage, in situ reporter) PMID:17081982
- lgc-55 (Ligand-Gated ion Channel): (Nematoda Life Stage, in situ reporter) PMID:19477154
- casy-1 (Calsyntenin C-terminal domain-containing protein;Secreted calsyntenin-1): (Nematoda Life Stage, in situ reporter) PMID:19287492
- lin-41 (Protein lin-41): (Nematoda Life Stage, expression assay) PMID:35622497
- rig-6 (Contactin rig-6): (Nematoda Life Stage, in situ reporter) PMID:19341471
- ceh-41 (Homeobox domain-containing protein): (L4 larva Ce, in situ reporter) PMID:32814896
- gbb-1 (G-protein coupled receptors family 3 profile domain-containing protein;Gamma-aminobutyric acid type B receptor subunit 1): (Nematoda Life Stage, in situ reporter) PMID:27138642
- wrk-1 (Ig-like domain-containing protein): (Nematoda Life Stage, in situ reporter) PMID:17027485; (Nematoda Life Stage, in situ reporter) PMID:19341471
